Organism: Sus scrofa
Source: Gene Ontology annotations
Aspect: biological process
Evidence codes: IBA biological aspect of ancestor; IEA electronic annotation

Genes annotated directly (2):
- SLC13A5 (solute carrier family 13 member 5): involved in, IBA; IEA
- SLC13A2 (solute carrier family 13 member 2): involved in, IBA; IEA

GO term: fumarate transport
The directed movement of fumarate into, out of or within a cell, or between cells, by means of some agent such as a transporter or pore.
Identifier: GO:0015741
Parent terms: is a C4-dicarboxylate transport
